# glutathione binding

Organism: Homo sapiens
Source: Harmonizome dataset GO Molecular Function Annotations
Set type: molecular function
Association: gene-molecular function associations from curated gene annotations
Measurement: association by literature curation

Interacting selectively and non-covalently with glutathione; a tripeptide composed of the three amino acids cysteine, glutamic acid and glycine. (Gene Ontology, GO_0043295)

Genes (11):
GPX1, GPX4, GSS, GSTM1, GSTM2, GSTM3, GSTM4, LANCL1, MGST1, PTGES, PTGES2

Link: http://amigo.geneontology.org/amigo/term/GO:0043295
